PMC6335596-mmc2.xlsx-RNA-seq Day 12 GATA6 Het-Genes Significantly Differentially Expressed Between H9 And GATA6 4Ins At Day 12 In RNA-seq GATA6
Homo sapiens, Enrichr library Rummagene transcription factors

Study: PMC6335596
Set type: gene sets mined from supplementary tables of open-access papers
Resource: https://rummagene.com/

Genes (1218):
FGF14 PCDH18 RPRM HHEX CRYZ CD96 KIRREL3 PRSS3P2 CHRNB2 TMEM190 CNIH2 SPRY3 TRIP13 OTULINL GRIA4 TMEM114 ERP27 PRSS1 ACTL6B NAAA SYP ATCAY MAN2A1 GRIK1 RBFOX1
CKMT1B RASSF2 LHX2 LGI3 TBX1 ZNF449 AMER3 LIG4 SNAP91 GABBR2 STXBP5L PRSS3 LANCL3 RAP1GAP2 FRY TTC32 KCNB2 PCSK9 MS4A8 ACP6 HOXC4 HOXB1 NHERF4 AGR3 JAKMIP2
CMKLR2 CDX2 MFNG HOXB7 AMN DHFR PDE1C FFAR2 MANEAL NDUFV2 SLC22A3 FAHD1 CLIC5 SLC16A12 HOXB4 MARCHF1 FBXO32 ADRA2C CYP26B1 VRTN MYH6 GCGR HOXB5 COL8A1 DEFB1
TMEM145 PRRT1 NPPB CADPS RUNDC3A CELF4 VWA3A GPRIN1 APLNR GCKR GPBAR1 OLFML1 HPCA UGT3A2 PKHD1 DNAH11 SLC8A2 NR2F1 CPEB1 HCN2 B3GAT1 GATM IGFBP5 SMIM1 APOBEC3D
ENO2 HOXB6 IL10RA SLC28A2 MGARP GABRB3 AARD SYT7 CDCA5 ONECUT3 CD38 LONRF2 ABCG2 TECRL FOXP2 TRIM55 EPHA10 AQP7P3 BMP2 IGFN1 PTF1A MRPS17 MGP NEURL1 EDA2R
HS3ST4 ARSI ST6GALNAC3 PTPN5 PHYHIP NYAP1 TSPAN2 APOA2 HCN4 CIBAR2 GLI3 COL7A1 KLHL35 CNNM1 VWA5B2 SYT4 TUBA4A SERPIND1 NPC1L1 DLK1 NTN1 SLC30A10 GRIA3 ABCC8 EML6
MYOCD HS3ST1 CFAP107 SPOCK1 SLC4A7 SLC2A14 LILRA1 WDR76 PSD APOBEC3F PLD5 CENPU PTPRH TRIL TGFB1 GPR137C KCND3 MYSM1 GADD45G RGS22 PLAC8 PLXNC1 KCNT2 PRG4 CLDN18
C6 NCAN PDX1 HYPK FSD1L LILRA2 MPP1 NSG2 ABLIM2 NOL3 METRNL POLA2 LUM OR51E1 BRINP1 SSTR2 CTSF LINGO2 GBP2 FEN1 STXBP6 MAPRE3 ELAPOR2 CDYL2 NR4A3
PPARGC1A CALB1 XIRP1 MIPEP CCDC88B OAF PLEKHH2 KIF5A ZNF385C UGT3A1 CRYBA2 LILRA6 KREMEN1 CPZ UPB1 SLIT2 ASGR2 GSTA1 HABP2 TYW3 TYMP DGKK SERPINE1 SLC4A11 TMEM229B
VCAN E2F8 SVEP1 RGS6 MDGA1 NRIP3 SLC7A14 PDZK1P1 KLK6 SLC8A1 EMX2 TTLL6 LRRC7 PROCA1 LIPC ARFGEF3 SCG3 CRH PVR LGALS3 DAB2 NKX6-1 RGS9 TMEM255A AOC3
TCF21 OVOL1 TAFA3 BRCA1 PXMP2 F7 BMERB1 RIIAD1 HBEGF ISL1 FAM162B PHF24 RYR2 RBM24 WSB1 HSPA12A GSTA2 COL13A1 EMX1 CRYM PDZRN3 TMPRSS6 BMP4 MLXIPL CLDN11
ADCY1 RSKR ASPG SCN3A GRM8 MCC WT1 L3MBTL1 MAOB CPB1 ADAMTS19 TSPAN32 RASL11B PLN SNAI2 OGT HSD11B2 CDH18 CD248 ACAN TM4SF1 DDR2 KCTD12 MT1X RBM33
FGG NEUROD1 COL14A1 TRABD2B SCRT1 DNHD1 APLN ARHGEF4 MN1 LILRB2 ROR2 CCN4 CXXC4 GABRA2 TWIST1 OVCH2 IRAK4 ATP1A3 PCSK1 SERPINI1 OSR2 GBP1 PUS7L NAV3 F2
GCNT4 ABI3BP SAMD11 ILDR1 AQP7 RASD1 UNC80 SLC1A3 NCKAP5 IRX1 UBA7 MCM7 CNPY1 CLMP PRSS12 PITX2 ACTN2 CAMK2B WNT2B GALNT14 ORC1 NELL1 EPHB2 SRL CACNA1B
CYP2J2 ELAVL4 PDE1A ELOVL4 GRAMD2A LSAMP CBLN2 SLC38A11 SHANK1 PRRT2 TUSC1 FILIP1L LTB4R PLAT GK5 CEBPA RHBDL1 SLIT1 SOX1 PTGDR2 AP3B2 CDC42EP5 CACNA1I QPCT PLPP3
RYR1 GDPD3 EHF STOM TIPE3 CADM2 NEU4 CDR2 MMRN1 IGDCC3 CNTFR TP53INP1 UNC13A GASK1B ANKS1B GRIA2 ASIC4 NRXN1 RNF180 CYP27A1 SPC24 EN2 PCDH15 NPPA CEBPZOS
PRSS2 GSTA3 CLDN2 SCG2 LRRTM1 MYRIP UNC45B EMILIN1 FOXD2 ARRDC4 SLC19A1 SLFN13 DUSP5 IGFBP6 AK5 MMP17 CNGA3 COL16A1 PLEKHA6 ST8SIA3 KCNJ8 RASA4B HEPACAM2 SOD3 CDC6
ATP2C2 LILRA4 HOXB13 GDA PLCB4 GUCY1A2 AGER MCM5 HOXC5 VTCN1 NTNG2 DNAI4 RAB3C NRG2 ATP1B2 TCF24 CHRM3 MALL DOK6 ADAMTS14 FGA RORA RIMBP2 NKAIN2 PCDH11X
COL6A3 GFOD1 FOXC1 RAB33B VSNL1 PKDCC RFTN2 DRD2 GOLT1B FAM135B SLC9B2 CRMP1 BNIP3 SFRP5 SGK1 CDK5R2 VIPR1 SERPINA1 MGAT5B RGS11 ADAMTS2 BHLHE40 ATP2A3 EEF1A2 GDAP1L1
ADGRB1 CATSPERG SIX1 NDRG1 ECHDC3 PIWIL4 EPHB6 TK1 GOLGA7B ZNF382 NPY HLX PTPRN ALX1 PLPP5 HPSE RIPOR3 KCNQ3 ANKRD65 FTCD BCAR3 PLCH2 MMP2 ATP6V0D2 UHRF1
MESP1 DSCC1 SLC4A4 ACVR1C RBFOX3 SPRY1 RASA4 EDN3 SLC9A3 HAS1 DGCR6 RGMA WNT16 PRSS53 CORIN EXOC3L4 RTN1 TNNT2 ABCA5 UNC5CL TBX3 UNC79 KCNK3 BHLHE41 CDKN1A
F10 SLC25A53 CHST8 EPHA8 KCNH8 ERBB4 RHOH AQP7B SERPINB9 SORCS2 MPPED2 NMNAT2 DPP6 SCN4A POU3F1 NEUROG3 GJD2 CLVS2 E2F1 EIF3CL APOBEC3G BCCIP SNCAIP LRRC32 SGCD
SERTM2 ADAMTS9 TH POSTN CDH3 FRMD4A UTP14C SKA3 SPOCK2 CPA2 CALB2 CAPN6 JCAD KL TSHZ2 GDF15 RASGRP3 CLU TMEM184A BDNF CROCC2 H2BC5 MTSS2 DES SHROOM1
SYTL5 MYO7A TTN CACNA1F PROX1 ADCY4 CNFN TMCC3 SLITRK6 GRM4 SLC34A3 SLC18A1 INPP5D VSTM2L NEDD9 PITPNM2 CEMIP AMIGO2 ITPKA REXO5 TMEM151A GCNT1 TINCR NOL4 MYL7
MCM10 TRMT9B LYSMD2 FAM163A PACRG LY6H KRT4 TMOD1 BNIP5 CREBZF LHFPL6 G0S2 DAAM2 ADGRA2 CACNA2D1 TTBK1 NPY1R PTPRQ PDZK1 ADCYAP1R1 GSTA5 PIGL CARTPT PTAR1 SAMD5
PRKCB GPATCH4 SLCO2B1 SLC2A13 LRRC17 PRR18 SEC14L5 GPR119 NCAPH ARC OXTR PIWIL2 APOC3 LAMA4 APCDD1 GINS3 TRIM14 BMP8B MEOX1 CHRNA4 UAP1L1 SYT14 LPCAT4 NEU3 SPOCK3
KIF15 CACNB2 CPLX1 SLC35D3 SLC38A3 GRIA1 DISP2 SYNGR3 IRF8 CKMT2 HECW2 TOGARAM2 FOXA3 KLHDC7A C2CD2L HSD17B1 GLT1D1 ITGA3 CCDC183 NFIA TMEM132C APOBEC3H SLC27A6 SUCNR1 SCD
APOC1 MVP PDK3 STMN2 ERICH3 PAX6 THSD4 FEV UNC5D MSMO1 APOBEC3B CRABP1 MCM2 SCGN SLCO3A1 MAPK8IP2 RTL1 SPATA18 HOXB9 SYT5 RGS4 PRUNE2 AMHR2 PODXL CCDC8
MAN1A1 LGI2 ASIC3 ITIH1 GCLM KCND1 CACNA1A PSD2 CELF3 NETO1 KCNK16 SRRM4 ALX4 UVSSA CBARP MASP1 XKR7 GRAMD1C PDE2A PPP2R3B TNS1 MTHFSD BOLL ZFHX3 AGT
PIGM A1CF PID1 ZFHX4 BAIAP3 LMO3 LDB3 CPEB4 BRINP2 TLCD3B HOXB8 TG GADL1 JAKMIP1 CHST13 C1QL3 DYNLT3 NRCAM CPLX2 IGFBPL1 LGALS1 SGIP1 MUC4 KEL TTYH2
OLIG2 TMEM51 TOX ONECUT2 PHF7 CACNA2D3 SEZ6L2 DISP3 PDK4 CHGA ELL2 CGA IFITM10 CORO2B COL1A2 FAM222A CPEB2 AGTR1 ACE MGAT4C IHH MOB1B SLC44A5 SFXN2 GPAT3
PTER SYK SP8 SPINK5 NOTUM DDN KCNJ6 MFAP4 TUNAR MICAL1 OSBPL10 KLK13 L3HYPDH TEX15 CLSPN ITIH2 ALDH1A1 DYNLT5 ZNF483 CRIP3 LY6G5B AJM1 BTBD17 TMEM171 LRRC74B
TMEM86B CDH17 GIPR EPSTI1 PAMR1 ERO1B GPD1 SYCP2 PCDH19 MYO18B KCNH3 PIM1 TRHDE GBP3 CCDC71 PTX3 ITIH5 PPP1R14C OVOL2 TMEM74B EPS8L3 KIF24 KAZALD1 CHGB CFI
SLC1A1 FRRS1L BNC1 PAPLN MAP6 MT2A ENOX1 ANKS4B ARRDC3 DTL KLK10 STRCP1 GPR142 CARMIL3 CCDC154 RMI2 SMIM32 NKX2-2 SYT6 LIPG CHST2 APOBEC2 CD6 FAM181B PAX4
CKMT1A TXNIP GAD2 MYLK3 SPTBN4 XK FYB2 SLC12A1 SLC6A4 PROZ GNAO1 SNPH DCN OSR1 ST6GALNAC5 TMPRSS3 ENO3 SYTL2 PSAPL1 INSM1 NKX6-2 AQP4 RGS16 HNMT LRP2
MYT1 ADGRD1 XBP1 LILRA3 PLCXD3 FOXC2 TENM1 CYP4X1 PKP3 NPY5R SULT2B1 TOR3A SHISA7 AIF1 RGS17 CLIP4 BMP3 PDZRN4 CGREF1 MEIS2 LILRB5 ARID3C TRIM50 TDO2 ZBTB7C
FBXL16 GCK FAM78B COL5A2 KIF19 SLC7A7 KIRREL2 CPNE7 SLC17A9 STARD4 GC ASF1B SFRP2 CDH23 ANK1 MYLIP TNFAIP2 AOC1 ACTN3 DLGAP3 NUMBL STRA6 ARHGAP4 DGCR6L DOCK8
PCDH11Y CDC45 PYGM ASCL1 DDC SHD TAFA5 SPHKAP TRPV2 HSPA1A ANKRD1 STAT4 ADGRF3 MKI67 HRH2 ASCL2 CCDC9B ELAVL3 AMPH LHFPL4 CHAF1A GREB1L CDH22 ADGRA1 TNR
HNRNPM AGXT MSRA ARL4A MYBPC3 RNF112 KCTD8 EML5 TSHR RRM2 NALF1 SCUBE2 SEZ6L RSPO1 ADAM8 TM4SF4 RNF152 DLX3 ENKUR PIEZO2 AOC2 LIN7A NEGR1 WDR27 PHACTR3
NR5A2 LILRB1 OLFM1 NEXMIF UTP14A SMARCA2 CPE GCH1 TRPM3 SSTR1 SNX31 FABP5P3 GAL ITGA8 CCDC80 KANK4 OTX2 SST GOLM1 KIAA1549L PNISR SCTR DSCAML1 BST2 HSF4
FRMD4B GAL3ST4 CERKL C1QL1 H2AC4 GINS4 PRDM6 NFIX RAPGEF4 SUSD2 CREB3L3 MROH6 CDH4 FAM20A SMYD1 MAMDC4 HPX TNNT1 VSTM2A SLFN11 MEGF11 PCSK2 TNFSF13B SLC2A3 IGSF1
GNG11 GRID1 HSPB7 KLHL14 SPATA6L PPP1R3C TPD52 FOXM1 GRIK3 RET GLI2 ATP8B3 PNMA2 GNG4 INA GHRL BNC2 LRP2BP CCDC78 ADAMTS18 ACTG2 PELI1 IL18BP GAS1 LIM2
PTPRN2 CPT1A PCDHGB4 NECAB2 MYL3 GPRIN3 TAGLN3 CNTN3 PCNA FAT4 TNFRSF21 MKRN3 ALDH3B2 COL11A1 UBE2QL1 KLHL29 ADCY2 RAB26 SEZ6 SERTAD4 CEP85L KCNB1 IRX2 ISLR CHRD
VWCE UNC5A TMEM132B PALMD SH3RF3 PPP1R1A PGM5 EXO1 STRC SLC26A3 MTMR11 TLCD2 KCNN3 RAMP1 POLR3B WIPI1 CAMKV TNFRSF18 CDH9 ANGPT1 FZD5 TMEM119 ALPK1 MAMLD1 MYL4
DNAH1 DCC FGB ARHGAP22 CCBE1 HMOX1 TCERG1L RGS7 GCG TMEM235 CPA1 ISX PTN HNF4G COL3A1 PSCA BMP8A PRLHR SLC26A4 NPM2 EIF3C NPDC1 KCNJ3 CHL1 CRB2
NPR1 CBLIF INS KCNK5 SSC5D TTR DGKI NABP1 MNX1 SVOP SV2C AFP CALY NFASC DHFR2 MGAM LENG8 CCDC152 DEPP1 ADAMTS20 MARCHF4 PRLR MET PITX1 TCEA3
SMPDL3B MANSC1 OVGP1 GOLT1A TMEM130 MGAM2 IGSF21 WNT5A SYT1 C2 RADX PEX5L BSN GINS2 TMPRSS13 CCDC15 RIMS2 SCN1B ATP2B3 SLIT3 INKA2 MYBL2 TMEM196 SNAP25 KIF5C
GADD45A ARX F3 NOVA2 ZWINT EYA2 UROC1 ST18 PAK3 DLL3 FABP5 LPO GRIP2 HAP1 ADAMTSL5 ELFN2 BTAF1 GDF6 DHRS3 GJA5 CDHR3 CCDC141 EIF4A1 C7 RNF128
VTN USH1C TPCN1 PPFIA4 SULF1 SYBU TULP1 FAM229A KCNH6 TMEM63C BRSK2 H2AC8 SLC18A2 SLC5A9 MYO16 ALDH1A2 PDIA2 IGF1
